Organism: Drosophila melanogaster
Source: Alliance of Genome Resources curated wild-type expression
Further genes annotated only to more specific terms: 875

Genes expressed here (24):
- VhaM9.7-a (Vacuolar H[+] ATPase M9.7 subunit a): (adult stage, RNA in situ) PMID:15855386; (oogenesis, RNA in situ) PMID:15855386
- Vha68-1 (Vacuolar H[+] ATPase 68kD subunit 1): (oogenesis, RNA in situ) PMID:15855386; (adult stage, RNA in situ) PMID:15855386
- nod (no distributive disjunction): (oogenesis stage S3, transcript expression) PMID:2144792; (oogenesis stage S2, transcript expression) PMID:2144792; 2 more
- Hcf (Host cell factor): (adult stage, immunohistochemistry) PMID:22174740
- trem (trade embargo): (oogenesis, immunohistochemistry) PMID:21383963
- upSET (upSET): (adult stage, immunohistochemistry) PMID:23177352
- Mucin-D: (adult stage, immunohistochemistry) PMID:10633855
- Nup44A (Nucleoporin at 44A): (oogenesis, RNA in situ) PMID:21521741
- Vha68-2 (Vacuolar H[+] ATPase 68 kDa subunit 2): (oogenesis, RNA in situ) PMID:15855386; (adult stage, RNA in situ) PMID:15855386
- Rbp6 (RNA-binding protein 6): (adult stage, RNA in situ) PMID:23209605
- HDAC3 (Histone deacetylase 3): (adult stage, RNA in situ) PMID:18454196
- Sema1b (Semaphorin 1b): (oogenesis stage S8, northern) PMID:10704872; (oogenesis stage S3, northern) PMID:10704872; 6 more
- g (garnet): (adult stage, RNA in situ) PMID:10659786
- Hr39 (Hormone receptor-like in 39): (adult stage, in situ reporter) PMID:18077584; (adult stage, RNA in situ) PMID:18077584
- Ctr9 (Ctr9): (oogenesis, immunohistochemistry) PMID:27678520; (adult stage, immunohistochemistry) PMID:27678520
- tud (tudor): (oogenesis stage S3, RNA in situ) PMID:1936993; (oogenesis stage S1, RNA in situ) PMID:1936993; 2 more
- mars (mars): (adult stage, RNA in situ) PMID:15261830; (oogenesis stage S10, RNA in situ) PMID:15261830
- aurB (aurora B): (adult stage, western) PMID:10231582; (oogenesis, western) PMID:10231582
- fs(1)Yb (female sterile (1) Yb): (oogenesis, northern) PMID:10101118; (adult stage, northern) PMID:10101118
- HDAC1 (Histone deacetylase 1): (adult stage, RNA in situ) PMID:18454196
- BthD (BthD selenoprotein): (oogenesis, immunohistochemistry) PMID:14612395
- cher (cheerio): (adult stage, immunohistochemistry) PMID:10556087; (oogenesis, immunohistochemistry) PMID:10556087; 1 more
- Vha100-1 (Vacuolar H[+] ATPase 100kD subunit 1): (oogenesis, RNA in situ) PMID:15855386; (adult stage, RNA in situ) PMID:15855386
- zpg (zero population growth): (adult stage, immunohistochemistry) PMID:11973283; (oogenesis stage S9, immunohistochemistry) PMID:11973283; 1 more

Structure: ovariole
An egg assembly line. Consists of a germarium at the anterior tip connected to a chain of egg chambers, each one more mature than the preceding, more anterior egg chamber in the chain. Each ovariole is encased in an ovarian sheath. A typical ovary contains about 16 ovarioles.
Identifier: FBbt:00004893
Parent terms: is a female-specific anatomical entity; is a multicellular structure; part of ovary
Child terms with annotated genes: germarium (256); basal stalk (1); vitellarium (1); somatic cell of ovariole (468); female germline cyst (846)
